# intermediate stratum of cerebellar vermis

Organism: Mus musculus
Source: Enrichr library Allen Brain Atlas
Set type: genes expressed above or below the brain average in a brain structure
Resource: http://www.brain-map.org/

Up-regulated or higher (301):
Acaa2, Acadsb, Ace, Agtr2, Ak4, Aktip, Aldh2, Als2, Appl2, Aqp1, Arhgap5, Asb7, Btg1, C16ORF54, C16ORF78, C1ORF158, C1ORF177, C21ORF62, C2ORF40, C7ORF55, C8ORF82, C9ORF116, Ca12, Casp6, Casq2,
Cbln3, Cc2d1b, Ccdc34, Ccdc38, Ccdc42, Ccl11, Ccr2, Ccr7, Cd63, Cd9, Cdh15, Cdh3, Cdv3, Cep68, Chd7, Chlsn, Chn2, Chpf, Chtf18, CLCA4, Cldn1, Cldn16, Cldn2, Clic3, Cltrn,
Col18a1, Col8a1, Col8a2, Commd2, Corin, Cpt1a, Cpxcr1, Crybg2, Ctsc, Cyb5rl, Cyp7a1, Cyth2, Dact1, Dbx1, Ddx52, Dio1, Dipk1c, Dnajc1, Dnajc3, Dydc1, Dytn, Efs, Egflam, Eif4e2, Elovl7,
Emx2, En2, Epha2, Ephx1, ERVFRD-1, Esrrb, Esrrg, Etfb, Exosc1, F13a1, F5, Fam107b, Fam117a, Fancm, Fastkd2, Fbxo24, Fgf20, Flt1, Folr1, Foxf1, Ftmt, Fut9, Fzd4, Gdf10, Ggh,
Glb1l3, Gli2, Gng13, Golim4, Gpr65, Gtpbp8, Guca1a, Guca2b, Has1, Hccs, Hdhd3, Higd1b, Hnf4g, Hsd11b2, Dap, Igsf6, Il16, Il7r, Ing3, Insc, Irf6, Itgax, Itgb2, Kcnj1, Kirrel1,
Kl, Klk10, Klk4, Krt16, Large2, Lats1, Nrl, Lcp2, Lgals3bp, Lhx1, Lipt2, Lmx1a, LOC100132146, Lpxn, Lrat, Lrp8, Lrrc26, Lrrc3c, Ltbp2, Lvrn, Lypd4, Maoa, Mapk1ip1l, Mavs, Mettl15,
Miga1, Mill2, Mmp24, Mpeg1, Ms4a8a, Msrb3, Msx1, Mto1, Mxra8, Mycbp, Naglu, Nedd1, Neurod1, Neurog2, Nexn, Nudt7, Ocel1, Odf1, Ogg1, Olfm4, Or1l8, OR3A3, Or4k1, OR7A17, Osm,
Pabir2, Pank2, Pard6a, Patl1, Pax7, Pbx1, Pbxip1, Pcdhgb2, Pcgf5, Pcolce, Pcolce2, Pcp2, Pcsk6, Pde12, Pdzd7, Phex, Pikfyve, Pilrb1, Pjvk, Pla2r1, Plekhg2, Plekhn1, Pltp, Plxdc1, Pof1b,
Polg2, Pon2, Ppm1n, Prap1, Prdm16, Prkg2, Prlr, Ptpn13, PTPN20B, Ptpra, Pth, Pygl, Pyroxd2, Qrsl1, Rbm3, Rbp1, Rbpms, Rcor2, Rdh5, Riiad1, Rlim, Rnase11, Rnf128, Rnh1, Rpain,
Rrm2, S100a1, S100a13, S100a4, S100a9, Scml4, Sec31b, Serpina9, Sgms2, Sh3bgrl, Shkbp1, Shmt2, Sil1, Slc16a9, Slc22a4, Slc24a5, Slc25a13, Slc30a5, Slc31a1, Slc4a5, Slc5a2, Slc6a2, Slf1, Smc1a, Sorbs3,
Sostdc1, Sox11, Sp1, Spag6, Spata4, Spatc1, Spry4, Stard9, Stk17b, Stk24, Stra6, Sucnr1, Sycp2, Taar9, Taf5, Tatdn3, Tbc1d12, Tbc1d9, Tceal7, Tcf15, Terf2, Timp4, Tmem225, Tmem237, Tmem72,
Tph1, Trex2, Trim72, Tspan12, Tssk2, Ttc23l, Ttr, Txlng, Tysnd1, Uaca, Ube2r2, Ube2u, Ugt2a2, Unc5cl, Vegfd, Vgll1, Vwce, Wwtr1, Yipf2, Zfp142, Zfp326, Zfp36l2, Zkscan14, ZNF449, Zscan10,
Zup1

Down-regulated or lower (300):
Abhd14b, Acot8, Adgrl3, Aimp2, Amacr, Anapc16, Anks4b, Araf, Arf3, Arf6, Arfip2, Arhgap19, Arhgap4, Arhgef1, Arid3b, Arpc1a, Arpp21, Arr3, Ascl2, Bnc1, Asxl3, Atp11b, Atp8a1, Aurka, AW554918,
B4galt3, Batf3, Bcl2l2, Bdnf, Bnip2, Brd8, Brms1l, C10ORF35, C10ORF54, C11ORF57, C1d, C21ORF59, C5ORF45, Cav3, Cd163, Cd1d1, Cd38, Cd5, Cd86, Cdc14b, Cdc42ep2, Cdh23, Cdk5, Celsr3, Chmp4c,
Chst1, Ciao3, Cinp, Cmas, Cnot10, Cntnap2, Col22a1, Comt, Cpne5, Crtac1, Cryl1, Csnk1e, Ctdspl2, Cwc15, Cxcl13, Dcaf12l2, Dcaf17, Dctpp1, Ddhd1, Dhcr7, Dhx30, Dlx6, Dpf1, Drc4, Dscam,
Dusp26, Eddm3b, Eef1g, Eif3m, Eif4enif1, Eipr1, Enox1, Entpd1, Epcam, Epm2aip1, Eps8l2, Erc2, Ercc8, Erp29, Espl1, Etnk1, Evl, Exosc2, Exosc7, F2rl2, Farp2, Fblim1, Fbp2, Fermt1, Fhl5,
Fmo1, Frat1, Gabra4, Gabrb1, Gabrb3, Gap43, Gbp7, Gnb2, Gng2, Gnpat, Gpr17, Gpr85, Grhl1, Grip2, Gsto2, Gtf3c5, Hgfac, Hnrnpd, Htr1a, Ifnar1, Il10rb, Il18bp, Il34, Itga11, Kansl1,
Kcna5, Kcnb1, Kcnj2, Kcnt2, Kctd4, Kdm4b, Kifap3, Klhl5, Kras, Krt7, Lancl2, Lbx1, Lgals12, Lipc, Llgl2, Lmo1, LOC728392, Lrrc45, Lsm6, Ltf, Lypd1, Lypd6, Mansc1, Mapk1, Mapt,
Marcksl1, Mbl2, Med7, Metap2, Mgst1, Mid1, Mkln1, Mgat1, Mogat2, Mpo, Mthfr, Muc15, N4bp2l1, Nadsyn1, Ncaph2, Nck2, Ndn, Necab2, Nectin2, Nlgn3, Nme3, Noc2l, Nol3, Nop56, Npy,
Npy1r, Nsfl1c, Nudt16, Or13a1, OR8H1, P2ry12, P3h3, Parp9, Parvg, Pcdh1, Pcdha10, Pcdha11, Pcdhga12, Pdlim7, Peli3, Pex12, Pfdn2, Pfkl, Pgm2, Plac1, Plpp2, Plscr1, Polr3f, Pou2f2, Ppef2,
Ppp1r16a, Ppp2ca, Ppp2r1a, Pqbp1, Prdm9, Prkar2b, Prkca, Proc, Psmb5, Psmb8, Psme1, Pth2r, Ptpn5, Ptprn, Ptprt, Reep3, Ripply3, Rnase13, Rnpc3, Rorb, Rpl11, Rpl5, Rpl8, Rps19, Rps21,
Rps7, Rxfp3, S100pbp, Sds, Scgb3a2, Scn3b, Sdha, Sec63, Senp3, Senp7, SERPINA1, Serpinb11, Sf3a1, Sfxn2, Sgip1, Sh3gl3, Shisa9, Shmt1, Six3, Slc16a13, Slc24a1, Slc35a1, Slc8a1, Sltm, Smc4,
Smc5, Smpd3, Smpd4, Smtn, Smu1, Smurf1, Snapc1, Snrnp70, Snrpa1, Snrpd2, Add1, Srsf11, Ssbp4, Ssh3, Ssr3, Stk32c, Stmn1, Sugp2, Tbcb, Tbce, Tgfb1i1, Tmem175, Tmem245, Tomm6, Trib3,
Trpm6, Tspan10, Tspyl1, Ttc14, TTC30A, Tub, Tubg2, Twf2, Txnrd2, Ucma, Uhrf1, Uqcrc1, Uqcrq, Usp11, Utp15, Vash1, Vip, Vti1b, Washc1, Xpo1, Xrcc4, Yipf4, Zbtb8b, Zfp42, Zfyve1
